collagen fibril organization
Sus scrofa, Gene Ontology annotations

Any process that determines the size and arrangement of collagen fibrils within an extracellular matrix.

Identifier: GO:0030199
Synonyms: collagen fibril organisation; fibrillar collagen organization
Parent terms: is a extracellular matrix organization
Aspect: biological process
Evidence codes: IBA biological aspect of ancestor; IEA electronic annotation; ISS sequence or structural similarity; NAS non-traceable author statement

Genes annotated directly (6):
- P3H4 (prolyl 3-hydroxylase family member 4 (inactive)): involved in, IBA; IEA
- COL1A1 (collagen type I alpha 1 chain): involved in, NAS PMID:29853175; IBA; IEA
- TGFB2 (transforming growth factor beta 2): involved in, ISS
- COL1A2 (collagen type I alpha 2 chain): involved in, NAS PMID:29853175; IBA
- LOXL2 (lysyl oxidase like 2): involved in, IBA; IEA
- COL5A1 (collagen type V alpha 1 chain): involved in, IBA; IEA

Genes annotated directly: involved in, IBA (16):
PLOD3, COL11A1, PLOD2, LOXL3, DPT, COL28A1, SERPINH1, PLOD1, COL5A3, SCARA3, CRTAP, LOXL1, LOXL4, LOX, EMID1, P4HA1

Genes annotated directly: involved in, IEA (12):
- COMP (cartilage oligomeric matrix protein)
- CYP1B1 (cytochrome P450 family 1 subfamily B member 1)
- ADAMTS3 (ADAM metallopeptidase with thrombospondin type 1 motif 3)
- ADAMTS2 (ADAM metallopeptidase with thrombospondin type 1 motif 2)
- ADAMTS14 (ADAM metallopeptidase with thrombospondin type 1 motif 14)
- PXDN (peroxidasin)
- FMOD (fibromodulin)
- DDR2 (discoidin domain receptor tyrosine kinase 2)
- ADAMTS12 (ADAM metallopeptidase with thrombospondin type 1 motif 12)
- GREM1 (gremlin 1, DAN family BMP antagonist)
- ADAMTS19 (ADAM metallopeptidase with thrombospondin type 1 motif 19)
- ADAMTS7 (ADAM metallopeptidase with thrombospondin type 1 motif 7)

Complexes and other annotated entities (1):
- Collagen type I trimer: involved in, NAS PMID:29853175
